microRNA set: HSDL1
Species: Homo sapiens
Database: miEAA, NPInter precursor

microRNAs (4):
hsa-mir-194-2, hsa-mir-32, hsa-mir-320a, hsa-mir-421
